Organism: Homo sapiens
Source: Harmonizome dataset COMPARTMENTS Text-mining Protein Localization Evidence Scores
Set type: cellular component
Association: protein-cellular component associations from automated text-mining of biomedical literature
Measurement: association by text-mining

Genes (72):
TNMD, CNMD, CD151, CD82, CD81, CD63, CD9, TSPAN9, PTTG1IP, CD4, CCR7, GAPT, IGSF8, PRR7, CELA3B, CDCP1, SHPK, TSPAN12, SERINC5, NAA10, TSPAN1, SDCBP, SELENOI, NPDC1, ZDHHC8,
TM4SF1, NALF2, TM4SF5, CEPT1, F3, NDP, LYPLA1, IDO1, BST2, DEDD, VKORC1, CLDN1, FBL, CLDN7, FOXP3, FZD4, ETV6, VPS28, SCX, ALDOC, LIM2, ICAM1, ALDOB, GLRX, OSTC,
LAX1, SELL, NEU3, ALDOA, SERPINA2, CD69, EPCAM, ROM1, GLP1R, FLOT2, VCAM1, CCL21, FBXL20, CAPNS1, PRRC2A, PTN, FGD1, ACE, FBLL1, UGCG, APH1A, KMT2A

Set: tetraspanin-enriched microdomain
A pre-organized unit composed either of adhesion molecules (mainly integrins and members of the Ig superfamily), signaling receptors and/or enzyme-enriched plasma membrane domains that compartmentalizes cellular processes. Tetraspanin-enriched microdomains might be specially suited for the regulation of avidity of adhesion receptors and the compartmentalization of enzymatic activities. (Gene Ontology, GO_0097197)
